Organism: Mus musculus
Source: miEAA, miRWalk GO mature

microRNAs (20):
- mmu-let-7d-5p
- mmu-miR-124-3p
- mmu-miR-125b-5p
- mmu-miR-149-5p
- mmu-miR-15a-5p
- mmu-miR-181a-5p
- mmu-miR-19b-3p
- mmu-miR-206-3p
- mmu-miR-223-3p
- mmu-miR-24-3p
- mmu-miR-301b-3p
- mmu-miR-30a-5p
- mmu-miR-30d-5p
- mmu-miR-30e-5p
- mmu-miR-324-3p
- mmu-miR-340-5p
- mmu-miR-34b-5p
- mmu-miR-381-3p
- mmu-miR-495-3p
- mmu-miR-7b-5p

microRNA set: GO0007631 feeding behavior
